MPO Gene-Phenotype Associations
Organism: Mus musculus (genes given as human orthologs)
Source: Harmonizome
observed phenotypes of transgenic mice collected from mouse phenotyping studies

## ovary hypoplasia
Genes: FANCA, FANCC, SH2B1

## absent hair follicle melanin granules
absence of the pigment polymers located in the hair follicles (Mammalian Phenotype Ontology, MP_0000394)
Genes: BCL2, LEF1, LYST, SOX10, TYR

## increased urine deoxycorticosterone level
an increased amount of deoxycorticosterone in the urine compared to the normal state (Mammalian Phenotype Ontology, MP_0011553)
Genes: CYP11B2

## increased rhombomere 3 size
increased size of the third transiently divided segment of the developing rhombencephalon; rhombomeres are lineage restricted, express different genes from one another, and adopt different developmental fates; rhombomeres are numbered in caudal to rostral order (Mammalian Phenotype Ontology, MP_0012794)
Genes: HOXA1

## increased trabecular bone connectivity density
increase in the extent of attachments between trabeculae; it may be expressed in ratios of nodes to free ends, trabecular bone pattern factor, and related measures (Mammalian Phenotype Ontology, MP_0010932)
Genes: ACP2, AGTR2, MITF, SOST, XYLT1

## palatine bone hypoplasia
underdevelopment or reduced size, usually due to a reduced number of cells, in either of either of two irregularly L-shaped bones located posterior to the maxilla that in part forms the back of the hard palate, part of the nasal cavity and part of the floor of the orbits (Mammalian Phenotype Ontology, MP_0004475)
Genes: ECE1, GSC, TCOF1

## abnormal lymphatic vessel smooth muscle morphology
any structural anomaly of the nonstriated, involuntary muscle tissue that encompasses the lymphatic vessels (Mammalian Phenotype Ontology, MP_0010196)
Genes: CYP51A1, TMEM204

## increased circulating glutamate dehydrogenase level
increased concentration in the blood of the enzymes which catalyze the reaction of L-glutamate, water and NAD+, producing alpha-ketoglutarate, ammonia, and NADH (Mammalian Phenotype Ontology, MP_0011009)
Genes: ZMPSTE24

## abnormal stomach muscularis externa morphology
any structural anomaly of the smooth muscle layer of the stomach wall that functions to churn and mix food and gastric secretions as well as to move food along the digestive tract to the intestines (Mammalian Phenotype Ontology, MP_0010779)
Genes: NOS1, OCLN

## enlarged nasal bone
increased size of either of two rectangular bone plates forming the bridge of the nose (Mammalian Phenotype Ontology, MP_0004474)
Genes: NELL1

## long humerus
increased length of one or both of the bones of the forelimb that articulates with the scapula above and the radius and ulna below (Mammalian Phenotype Ontology, MP_0004350)
Genes: BMP5, FGFR3, SOCS2

## pancreatic acinar hypoplasia
underdevelopment or reduced size of the secretory units of the exocrine pancreas, where fluid containing digestive enzymes is produced, usually due to a decreased cell number (Mammalian Phenotype Ontology, MP_0009154)
Genes: PGM3, RHBDF1, SEC23B

## abnormal kidney copper level
an anomaly in the amount of copper present in kidney tissue (Mammalian Phenotype Ontology, MP_0010242)
Genes: ATP7A, ATP7B

## small superior vagus ganglion
reduced size of the upper ganglion of the vagus nerve located at the jugular foramen (Mammalian Phenotype Ontology, MP_0001102)
Genes: ERBB2, HOXA1

## abnormal visceral yolk sac cavity morphology
any structural anomaly of the closed space containing the yolk, formed by the fusion of the edges of the embryonic epiblast (hypoblast) and later surrounded by the visceral yolk sac (hypoblast and visceral yolk sac mesoderm) (Mammalian Phenotype Ontology, MP_0011201)
Genes: DAB2, FKTN, MYL1, PTK2

## abnormal effector memory cd4-positive, alpha-beta t cell number
anomaly in the number of a CD4-positive, alpha-beta memory T cell with the phenotype CCR7-negative, CD127-positive, CD45RO-positive, and CD25-negative (Mammalian Phenotype Ontology, MP_0012770)
Genes: DCK, PTPN22, RASGRP1

## decreased tear production
decreased production of the amount of fluid produced in the eye (Mammalian Phenotype Ontology, MP_0020220)
Genes: AIRE, ID3, IDNK, NFKBIZ, NRTN

## abnormal portal lobule morphology
any structural anomaly of the triangular region on the periphery of the liver lobules that contain a bile duct and a terminal branch of the hepatic artery and portal vein, and may also include a lymphatic vessel (Mammalian Phenotype Ontology, MP_0008992)
Genes: ABCB4, BICC1, MPV17

## absent mouth
absence of the oral cavity (Mammalian Phenotype Ontology, MP_0000453)
Genes: CSNK2A1, FOXI3, SHH, TFAP2A

## premature closure of the ductus arteriosus
premature regression of the ductus arteriosus that normally regresses into a fibrous cord, the ligamentum arteriousum after birth (Mammalian Phenotype Ontology, MP_0010576)
Genes: NTF3, TBC1D32

## abnormal heart right ventricle weight
anomaly in the average weight of the right ventricle compared to the control (Mammalian Phenotype Ontology, MP_0020205)
Genes: EPO, HMOX1, NDUFS6, VEGFB

## decreased blood osmolality
decrease in the concentration of ions in the blood compared to the normal state (Mammalian Phenotype Ontology, MP_0008998)
Genes: TRPV4

## decreased clearance of atrial thrombosis
slower removal of a thrombus from the atria of the heart (Mammalian Phenotype Ontology, MP_0006066)
Genes: PROZ, SERPINA10

## heart right ventricle aneurysm
thinning, stretching and bulging of a weakened heart right ventricular wall (Mammalian Phenotype Ontology, MP_0010423)
Genes: ADAM19

## enlarged parietal bone
increased size of the curved bone forming part of the vault of the cranium (Mammalian Phenotype Ontology, MP_0004421)
Genes: ANKRD11, HYDIN, NELL1, NPR2

## decreased platelet calcium level
decreased concentration in the platelet of calcium (Mammalian Phenotype Ontology, MP_0004867)
Genes: BLOC1S4, FCER1G, ORAI1, PIK3CG, PTGS2

## abnormal neuronal stem cell physiology
any functional anomaly of an undifferentiated cell that originates from the neuroectoderm and has the capacity both to perpetually self-renew without differentiating and to generate multiple types of lineage-restricted progenitors (Mammalian Phenotype Ontology, MP_0012204)
Genes: COL1A1, FUT9, IGF2BP1

## abnormal retinal melanocyte morphology
any structural anomaly of the cells that produce pigment in the retina (Mammalian Phenotype Ontology, MP_0010190)
Genes: KXD1, PMEL

## muscle tetany
a condition of mineral imbalance in the body that results in severe muscle spasms occurring when the concentration of calcium ions (Ca++) in extracellular fluids such as plasma falls below normal (Mammalian Phenotype Ontology, MP_0009045)
Genes: RYR1

## abnormal retinal cone bipolar cell morphology
any structural anomaly of the retinal bipolar cells that connect to both ganglion and amacrine cells (Mammalian Phenotype Ontology, MP_0006075)
Genes: ATOH7, BHLHE22, CRX, DSCAM, IRX5, VSX1

